neutrophil, bonemarrow pelvis
Homo sapiens, Human Reference Atlas ASCT+B tables

Located in: Bone marrow
Organ: bonemarrow pelvis

Gene markers (6):
MMP9, PGLYRP1, ITGAM, ORM1, FCN1, S100A12

Protein markers (10):
- CD87+
- CD64-
- CD66b+
- CD35+
- CD13+
- CD43+
- CD49d-
- CD11b+
- CD16hi
- CD15+
